# autosomal recessive Robinow syndrome 2

Organism: Xenopus tropicalis
Source: Alliance of Genome Resources disease annotations
Evidence codes: IEA electronic annotation

A Robinow syndrome characterized bypostnatal mesomelic short stature and relative macrocephaly as well as dysmorphic facial features, including frontal bossing, hypertelorism, prominent eyes, wide short nose with anteverted nares, and triangular mouth that has material basis in homozygous or compound heterozygous mutation in the NXN gene on chromosome 17p13.

Associated genes (1):
- nxn (nucleoredoxin): implicated via orthology, IEA based on NXN (Hsa)

Identifier: DOID:0060974
Synonyms: NXN-RELATED CONDITION; RRS2
Parent terms: is a autosomal recessive disease; is a Robinow syndrome
